Organism: Homo sapiens
Source: MSigDB 2026.2.Hs, GO biological process

Members (676):
PHOX2B IL2RG DNAJC28 ZFP36 COMP NR4A3 NXNL1 CTSH PIK3CB ACACB PRDX5 BBS10 HAS2 TLR9 PSMB9 SH3GL2 PSMA2 HSPA1B ADAMTS5 MIR486-1 FRAS1 ETS1 SUV39H1 PTH2R PBLD
LCA5 SOD1 PPARGC1A ACVR1B KDM1A VEGFA SLC25A38 PLA2G2A MPL TF EHMT1 ANGPT1 ADCY8 BCL10 LEPR CNOT3 PSMA3 ELOVL6 SPI1 MFAP2 CARTPT GADD45G ZBTB7A GPR137B ALK
TRPM2 CSK OCLN PTGES ALAS2 FTL HBD TFF3 SLC40A1 NLRP6 SCD MUC2 ITGB1 NOS3 APPL2 PSMB3 CFTR PSMB2 SLC2A1 NEUROD1 ZNF675 TGFBR3 NR1D2 THRA IRF4
CXCR4 NRDC SLC22A5 ACSL1 NR1H3 BMAL1 FFAR4 PRDM16 FOXC1 ADCY4 S1PR1 CDIN1 SGIP1 OAS1 ABCC8 LNPEP HIF1A LCN2 PSMB10 STRAP GPBAR1 TFF2 JAK2 G6PD SIT1
P4HTM RPE65 PRICKLE1 ABCB10 MIP ANKRD54 CCDC66 SLC39A8 ID2 PRKACB FTH1 TUBA1A NR1H2 ACOT11 KDM6B PWWP2B ACOT13 ENHO RASAL2 MIF SLC25A40 VPS13B PCDH15 TNFSF13 NOVA1
PSMB11 IL1B CAMLG HBZ KMT2E IKZF1 FOXC2 ACTB PPARGC1B IL15 CD36 MAPK14 CD38 IL6 CLDN12 NOTCH1 GPR82 RPS14 SPP1 PECAM1 DYNC1H1 IL17A IP6K1 LAMA2 CLDN5
SORL1 TMEM63B HDAC3 SCX MC3R CAV1 RRP8 MYO5B UFL1 SFXN5 WNT10B HTR2A HBG1 DLL1 CDHR1 DOCK7 PRMT1 CXADR ZNF516 NXNL2 PRKCA AQP4 LRRC19 STAT3 UCP2
HCRT BSCL2 PLEK2 QKI TRIM58 EBF2 MAP2K6 ESRRB MC4R ABCC6 NCOA4 PRRC1 TRPV4 USP45 PRKAR2B CDK6 PSMA4 SPATA7 KAT7 ACADL HSPA1A PIWIL4 AQP6 GLUL HMGB1
TLR4 SCNN1A TWIST1 XKR8 NAPEPLD PROM1 RAC2 LSR SCNN1G FH RP1L1 DDIT3 CNTN2 ANKH MIMS2 AMPD3 RB1 HSPA9 CDH3 GPR183 PER2 ID1 PTPN2 PSMA7 ABAT
ADCY5 NOD2 ALMS1 SLC25A5 FOXP3 GDF15 BMP6 PIK3CD NF1 USH2A SLC11A2 ADRB2 ADRB1 TRAF6 FREM3 FLT3 PSMB4 AHSP EPO RPS17 ADIPOQ FTO IQCB1 SIRT1 PPARD
OCIAD2 NR1D1 ACADVL LAMA4 SLC28A2 STK39 IL4 RBP4 MRAP2 MIMS1 IGF1R HYAL2 JAK3 HOXA5 TULP1 KSR2 ESAM CX3CR1 PPP2R1A PSMB8 CYP4A11 SCTR BSG KISS1R DBH
DEF8 MED1 OXTR ADCYAP1 VCL TJP2 ZNF16 ARRDC3 FAS BCAT2 LDB1 RBPJ FOXO3 NCKAP1L TSC22D3 TJP1 CYP4F2 SQSTM1 OXT INHA PASK ADGRF5 UCP1 TNFAIP3 ADORA1
HBA1 F2R ADCY6 HJV SERPINA3 OGT TRPV2 MFN2 PRKACG ALPL TMEM63A MTHFD1 BGLAP ACHE TAL1 HSCB ZNF423 TFR2 GCNT2 PRKAA1 PTGER3 CCN3 PDK4 TMPRSS6 IL10RA
GATA1 NPR3 ACP5 ABCA3 CDH23 PRLR PKP3 RIPK3 TRAF3IP2 PLA2G10 SCT HMGB2 SLC25A44 CKB UBASH3B BRD1 RP1 AMPD2 ALDH7A1 P2RX4 S100B PRKDC ASCL3 BARD1 CHMP4B
CMKLR1 PLEKHM1 SFTPD TPP1 KLF13 GPR3 ADGRV1 BMP8A ADCY3 RAB3D GLRX5 PRKAB2 HSP90AA1 SLC4A2 PGAM5 PPRC1 HBB GRM5 NTSR1 GPR55 TFRC FREM1 GJB6 TSHR CDK5RAP3
CIDEA EDNRB CEBPA ADCY7 RPS19 CD34 GRB10 IL7 CUBN MKKS VPS54 SRC INHBA RCN3 CLDN3 RAB28 FABP5 TRPM8 PACS1 LTA SIVA1 CDH5 RDH12 GUCA2B MAFB
PTH1R MYB PMAIP1 LYN KISS1 SUCNR1 STK11 ST6GALNAC1 FLVCR1 PSMA5 SLC1A5 HNRNPU PLCL1 KIT HBE1 SOX9 DMTN CYP4F12 UCP3 JAM2 CLRN1 HEATR3 NEMP1 KLF1 TNFSF11
SEPTIN4 ANK3 HBA2 ATP5IF1 TMEM64 PRKAR2A LTBR SLC12A2 ATF4 ADISSP ACVR2B TNFSF14 P2RX7 ANXA1 EGR1 STAT1 GPR137 CLDN1 PRKAR1B MEF2C G0S2 HBG2 BBS4 IL4R PM20D1
METRNL GNAQ VSIG1 SIGLEC15 DRD2 TNFSF13B SPRR2A DIO2 HFE NEO1 IL7R UBAP2L IL13 MAPK8 GPR15LG XIAP GHRL SCNN1B HCLS1 EPAS1 CALCA NPHP3 FLCN CCDC198 SLN
ADCY9 MBL2 CPT2 BBS1 ACIN1 INAVA HADH ESRRG RHEX PDE4B TSKU STAT5B SLC1A1 CRB2 LPCAT3 HMOX1 F11R MIR221 INPP5K UCN3 ABHD6 TFF1 OMA1 MAK AIM2
DRAM2 PDGFC SMIM1 WNK3 ADCY1 ACTN3 APBB2 WHRN AQP2 MPIG6B ADRB3 SLC11A1 USH1C FADD CYP11B2 LGR4 CARD9 RPS24 NAPSA CRHR2 CLSTN3 ADAM17 DYRK3 WNK4 SH2B3
DMD PCTP CD74 BAP1 HSF1 SCRIB ACVR2A DCSTAMP TJP3 ILDR1 NR1I2 ELOVL3 ATP1B2 UBA5 ADIPOR1 PRKAB1 CLMB DLK1 CYBRD1 PSMB1 ZNHIT1 DOCK10 AVPR2 TMEM216 POC1B
HIPK2 MIR204 TSPO2 AVP ZBTB7B GJA1 LGALS2 OCIAD1 ADIPOR2 ARAP1 DUSP18 LGALS9 LYAR MFSD2A CRACD PTH HEPH HSPB1 THADA COL3A1 GFRAL LEP BBS2 NOVA2 SMARCA4
RCOR1 EIF4G1 HAMP ADCY2 FREM2 TNFRSF13B SLC25A4 IL18R1 ARMS2 GNAS LETMD1 PRKAR1A KDM3A ADAM8 WDR37 IRX3 LACRT BTK MUC6 HBQ1 STAT6 AQP1 TFE3 ZFPM1 RUFY4
BPIFA1 ISG15 PEMT PSMA1 FOXO1 ZFP36L1 MFHAS1 RACGAP1 LPIN1 PPP2CA DOCK11 ACTG1 ALDH1A1 YBX2 NMU LTB MIR222 MC5R BBS12 PRKAA2 PERP SYK YAP1 MCHR1 CCR2
WFS1 TMEM119 CEBPB CEBPG USH1G GATM MUC13 CIB2 RHEB PICALM KCNQ1 SELENOW HBM CNGB1 PTK2B DECR1 CSF1R JAM3 ZC3H8 HTR4 INPP5D TNFRSF11A MLXIPL HCAR2 SIRT6
FOXN1 PSMA6 PTGS2 LAMC1 TLE3 FGF21 AQP3 MUC4 AKT1 ARNT ITGB3 GAPT IL18 WWTR1 FABP4 PLAC8 NFKBIZ APC PLCL2 CASP3 OVOL2 PRKACA FCAR SLC15A4 TNF
HOXC10

Set: GOBP_MULTICELLULAR_ORGANISMAL_LEVEL_HOMEOSTASIS
multicellular organismal-level homeostasis
Exact source: GO:0048871
